Ctenodactylus vali: curated Gene Ontology annotations
Source: UniProt-GOA
Evidence codes: ISS sequence or structural similarity

mitochondrial inner membrane (cellular component, GO:0005743)
- MT-CYB (Cytochrome b): located in, ISS
